Organism: Danio rerio
Source: Gene Ontology annotations
Aspect: cellular component
Evidence codes: ISS sequence or structural similarity

Genes annotated directly (2):
- top2b (DNA topoisomerase II beta): part of, ISS
- top2a (DNA topoisomerase II alpha): part of, ISS

GO term: DNA topoisomerase type II (double strand cut, ATP-hydrolyzing) complex
Complex that possesses DNA topoisomerase II (double strand cut, ATP-hydrolyzing) activity.
Identifier: GO:0009330
Parent terms: is a catalytic complex
